# monoatomic anion transport

Organism: Xenopus tropicalis
Source: Gene Ontology annotations
Aspect: biological process
Evidence codes: IEA electronic annotation

The directed movement of a monoatomic anion, into, out of or within a cell, or between cells, by means of some agent such as a transporter or pore. Monatomic anions (also called simple anions) are negatively charged ions consisting of exactly one atom.

Genes annotated directly: acts upstream of or within, IEA (10):
slc4a1, slc4a10, slc4a11, slc4a2, slc4a3, slc4a4, slc4a5, slc4a7, slc4a8, slc4a9

Further genes annotated to more specific terms (81):
- ano1 (anoctamin 1, calcium activated chloride channel)
- ano10 (anoctamin 10)
- ano2 (anoctamin 2, calcium activated chloride channel)
- ano6 (anoctamin 6)
- best1 (bestrophin 1)
- best2 (bestrophin 2)
- best3 (bestrophin 3)
- best4 (bestrophin 4)
- bsnd (barttin CLCNK-type chloride channel accessory beta subunit)
- cftr (cystic fibrosis transmembrane conductance regulator)
- clca1 (chloride channel accessory 1 gene 1)
- clca1.2 (chloride channel accessory 1 gene 2)
- clca1.3 (chloride channel accessory 1 gene 3)
- clca2 (chloride channel accessory 2)
- clca4 (chloride channel accessory 4 gene 1)
- clcn1 (chloride channel, voltage-sensitive 1)
- clcn2 (chloride voltage-gated channel 2)
- clcn3 (chloride channel, voltage-sensitive 3)
- clcn4 (chloride channel, voltage-sensitive 4)
- clcn5 (chloride channel, voltage-sensitive 5)
- clcn6 (chloride channel, voltage-sensitive 6)
- clcn7 (chloride channel, voltage-sensitive 7)
- clcnka (chloride channel protein ClC-Ka)
- clcnkb (chloride channel, voltage-sensitive Kb)
- clns1a (chloride channel, nucleotide-sensitive, 1A)
- gabra1 (gamma-aminobutyric acid (GABA) A receptor, alpha 1)
- gabra2 (gamma-aminobutyric acid (GABA) A receptor, alpha 2)
- gabra3 (gamma-aminobutyric acid (GABA) A receptor, alpha 3)
- gabra5 (gamma-aminobutyric acid (GABA) A receptor, alpha 5)
- gabra6 (gamma-aminobutyric acid (GABA) A receptor, alpha 6)
- gabrb1 (gamma-aminobutyric acid (GABA) A receptor, beta 1)
- gabrb2 (gamma-aminobutyric acid type A receptor beta2 subunit)
- gabrb3 (gamma-aminobutyric acid (GABA) A receptor, beta 3)
- gabrd (gamma-aminobutyric acid (GABA) A receptor, delta)
- gabrg2 (gamma-aminobutyric acid (GABA) A receptor, gamma 2)
- gabrg3 (gamma-aminobutyric acid (GABA) A receptor, gamma 3)
- gabrp (gamma-aminobutyric acid (GABA) A receptor, pi)
- gabrr1 (gamma-aminobutyric acid (GABA) A receptor, rho 1)
- gabrr3 (gamma-aminobutyric acid (GABA) A receptor, rho 3 (gene/pseudogene))
- glra1 (glycine receptor alpha 1)
- glra2 (glycine receptor alpha 2)
- glra3 (glycine receptor alpha 3)
- glrb (glycine receptor beta)
- LOC100486148 (gamma-aminobutyric acid receptor subunit rho-2)
- LOC100489852 (P2Y purinoceptor 2)
- LOC100490720
- LOC100496398 (gamma-aminobutyric acid type A receptor subunit theta)
- LOC101735178 (gamma-aminobutyric acid receptor subunit rho-1)
- LOC105947015 (solute carrier family 26 member 6-like)
- LOC116406441 (P2Y purinoceptor 2-like)
- LOC116410948 (gamma-aminobutyric acid receptor subunit rho-1-like)
- LOC116412401
- lrrc8e (leucine rich repeat containing 8 VRAC subunit E)
- p2ry2 (purinergic receptor P2Y, G-protein coupled, 2)
- p2ry4 (pyrimidinergic receptor P2Y, G-protein coupled, 4)
- pacc1 (proton activated chloride channel 1)
- slc12a1 (solute carrier family 12 member 1)
- slc12a2 (solute carrier family 12 member 2)
- slc12a3 (solute carrier family 12 member 3)
- slc12a3l (solute carrier family 12 member 3 like)
- slc12a4 (solute carrier family 12 (potassium/chloride transporter), member 4)
- slc12a6 (solute carrier family 12 member 6)
- slc17a7 (solute carrier family 17 (vesicular glutamate transporter), member 7)
- slc26a1 (solute carrier family 26 (anion exchanger), member 1)
- slc26a10 (solute carrier family 26 member 10)
- slc26a11 (solute carrier family 26 (anion exchanger), member 11)
- slc26a2 (solute carrier family 26 member 2)
- slc26a2.2 (solute carrier family 26 (sulfate transporter), member 2, gene 2)
- slc26a3 (solute carrier family 26, member 3, gene 1)
- slc26a3.2 (solute carrier family 26 member 3)
- slc26a4.3 (solute carrier family 26 member 4 gene 3)
- slc26a4l (solute carrier family 26 member 4 like)
- slc26a5 (solute carrier family 26 member 5)
- slc26a6 (solute carrier family 26 member 6)
- slc26a7 (solute carrier family 26 (anion exchanger), member 7)
- slc5a5 (solute carrier family 5 member 5)
- slc5a8 (solute carrier family 5 member 8, gene 1)
- vdac1 (voltage-dependent anion channel 1)
- vdac2 (voltage-dependent anion channel 2)
- vdac3 (voltage-dependent anion channel 3)
- XB22062446 (chloride channel protein D-Like)

Identifier: GO:0006820
Parent terms: is a monoatomic ion transport
Child terms with annotated genes: chloride transport (76); iodide transport (2); monoatomic anion transmembrane transport (54)
